# Bone Marrow Depression

Organism: Homo sapiens
Source: Harmonizome dataset DisGeNET Gene-Disease Associations
Set type: disease
Association: gene-disease associations curated from genetic association studies
Measurement: genetic association by data aggregation from genome-wide association and other genetic association studies

Genes (9):
ATP6AP2, BRAP, DPYD, IL6, IMPA1, LBR, NOL3, SMUG1, TP53

Link: https://www.disgenet.org/browser/0/1/0/C0151773
